# pneumocystosis

Organism: Mus musculus
Source: Rat Genome Database disease ontology annotations
Evidence codes: IDA direct assay; IEP expression pattern; IMP mutant phenotype; ISO sequence orthology

An opportunistic mycosis that is located in lungs, but can also occur in eyes, ears, skin, thyroid, pituitary, palate, parathyroid, esophagus, pleura, heart, liver, spleen, small intestine, adrenals, kidneys, bone marrow, and lymph nodes, has material basis in Pneumocystis jirovecii that effects interstitial and alveolar tissues and has symptom nonproductive cough, has symptom shortness of breath, and has symptom fever.

Genes annotated directly (15):
- Azin1 (antizyme inhibitor 1): ISO PMID:19158080
- C3 (complement component 3): ISO PMID:17169032
- Ccl2 (C-C motif chemokine ligand 2): ISO PMID:20618689
- Cd40 (CD40 antigen): treatment, IDA PMID:10968950
- Csf2 (colony stimulating factor 2 (granulocyte-macrophage)): ISO PMID:19487471
- H2-Ab1 (histocompatibility 2, class II antigen A, beta 1): ISO PMID:20377877
- Il23a (interleukin 23, alpha subunit p19): IMP PMID:17403873
- Il33 (interleukin 33): treatment, IDA PMID:21220696
- Muc1 (mucin 1, transmembrane): ISO PMID:9617869
- Nos2 (nitric oxide synthase 2, inducible): ISO PMID:20377877; ISO PMID:20558778
- Sftpa1 (surfactant associated protein A1): IEP PMID:11385364
- Sftpb (surfactant associated protein B): IEP PMID:11385364
- Sftpc (surfactant associated protein C): IEP PMID:11385364
- Sftpd (surfactant associated protein D): IEP PMID:11385364
- Tlr2 (toll-like receptor 2): IMP PMID:18400546

Identifier: DOID:11339
Synonyms: Pneumocystis carinii Pneumonia; Pneumocystis jirovecii pneumonia; Pneumocystis pneumonia; Pneumocystis Pneumonias; Pneumocystoses; Pneumocystosis pneumonia
Parent terms: is a opportunistic mycosis; is a pneumonia; is a Fungal Lung Diseases; is a Pneumocystis Infections
